# exon skipping

Organism: Schizosaccharomyces pombe
Source: PomBase single-locus phenotype annotations

A cellular process phenotype in which RNA splicing does not take place at a set of splice sites that are normally used, such that an exon is omitted from the mature RNA.

Genes whose perturbation gives this phenotype (3):
- bpb1 (zinc finger-splicing factor Bpb1): ods3-1 (amino_acid_mutation, Not assayed or wild type, gel electrophoresis) PMID:17130122
- prp2 (U2 small nuclear RNA auxiliary factor small subunit, U2AF-59): ods1-2 (nucleotide_mutation, Not assayed or wild type, gel electrophoresis) PMID:17130122; ods1-1 (nucleotide_mutation, Not assayed or wild type, gel electrophoresis) PMID:17130122
- uaf2 (U2 auxiliary factor small subunit Uaf2): ods2-1 (amino_acid_mutation, Not assayed or wild type, gel electrophoresis) PMID:17130122

Identifier: FYPO:0003669
Synonyms: increased exon skipping
Parent terms: is a altered splice site specificity
